interleukin-33 binding
Sus scrofa, Gene Ontology annotations

Binding to interleukin-33.

Identifier: GO:0002113
Synonyms: IL-33 binding
Parent terms: is a cytokine binding
Aspect: molecular function
Evidence codes: IBA biological aspect of ancestor; IEA electronic annotation

Genes annotated directly (1):
- IL33R (interleukin 33 receptor): enables, IBA; IEA
